determination of heart left/right asymmetry
Homo sapiens, Harmonizome dataset GO Biological Process Annotations 2023

Determination of the asymmetric location of the heart with respect to the left and right halves of the organism. (Gene Ontology, GO_0061371)

Link: http://amigo.geneontology.org/amigo/term/GO_0061371
Set type: biological process
Association: gene-biological process associations from curated gene annotations
Measurement: association by literature curation

Genes (43):
AHI1, APLNR, BBS5, BBS7, CCDC39, CCDC40, CER1, DAND5, DLL1, DNAAF1, DNAAF19, DVL1, DVL2, ENG, FOLR1, FOXN4, GATA4, HAND1, IHH, MEF2C, MEGF8, MESP1, MICAL2, MKKS, MMP23A,
NDRG4, NKX2-5, NOTCH1, NPHP3, PKD2, SETDB2, SHH, SMO, SOX17, SOX18, SRF, STIL, TBX2, TBX20, TBX6, TGFBR2, VANGL2, ZIC3
